Organism: Mus musculus
Source: Gene Ontology annotations
Aspect: biological process
Evidence codes: IMP mutant phenotype

Genes annotated directly (1):
- Nodal (nodal growth differentiation factor): acts upstream of or within, IMP PMID:14511481

GO term: axial mesodermal cell fate specification
The process in which a cell becomes capable of differentiating autonomously into an axial mesoderm cell in an environment that is neutral with respect to the developmental pathway; upon specification, the cell fate can be reversed.
Identifier: GO:0048327
Synonyms: axial mesoderm cell fate specification
Parent terms: is a mesodermal cell fate specification; part of axial mesodermal cell fate commitment
